Gene list: clotrimazole TTD 00007242
Species: Homo sapiens
Database: Enrichr library DSigDB
Set type: genes related to a drug: targets, kinase assay hits, perturbation signatures and literature links
Resource: http://tanlab.ucdenver.edu/DSigDB/DSigDBv1.0/

Genes (45):
- ABCB1 (ATP binding cassette subfamily B member 1)
- ADRB2 (adrenoceptor beta 2)
- AHR (aryl hydrocarbon receptor)
- AR (androgen receptor)
- ATXN2 (ataxin 2)
- AVPR2 (arginine vasopressin receptor 2)
- BAZ2B (bromodomain adjacent to zinc finger domain 2B)
- CBX1 (chromobox 1)
- CDK1 (cyclin dependent kinase 1)
- CFL1 (cofilin 1)
- CYP19A1 (cytochrome P450 family 19 subfamily A member 1)
- CYP1A2 (cytochrome P450 family 1 subfamily A member 2)
- CYP2C19 (cytochrome P450 family 2 subfamily C member 19)
- CYP2C9 (cytochrome P450 family 2 subfamily C member 9)
- CYP2D6 (cytochrome P450 family 2 subfamily D member 6 (gene/pseudogene))
- CYP3A4 (cytochrome P450 family 3 subfamily A member 4)
- CYTH2 (cytohesin 2)
- DRD1 (dopamine receptor D1)
- ESR1 (estrogen receptor 1)
- GLP1R (glucagon like peptide 1 receptor)
- GMNN (geminin DNA replication inhibitor)
- GPR55 (G protein-coupled receptor 55)
- HIF1A (hypoxia inducible factor 1 subunit alpha)
- HSP90AA1 (heat shock protein 90 alpha family class A member 1)
- HSPB1 (heat shock protein family B (small) member 1)
- JUN (Jun proto-oncogene, AP-1 transcription factor subunit)
- KCNH2 (potassium voltage-gated channel subfamily H member 2)
- KCNK3 (potassium two pore domain channel subfamily K member 3)
- KCNK9 (potassium two pore domain channel subfamily K member 9)
- KCNQ1 (potassium voltage-gated channel subfamily Q member 1)
- KDM4A (lysine demethylase 4A)
- MAPK1 (mitogen-activated protein kinase 1)
- NFE2L2 (NFE2 like bZIP transcription factor 2)
- NPSR1 (neuropeptide S receptor 1)
- NR1H4 (nuclear receptor subfamily 1 group H member 4)
- NR1I3 (nuclear receptor subfamily 1 group I member 3)
- NR3C1 (nuclear receptor subfamily 3 group C member 1)
- PPARD (peroxisome proliferator activated receptor delta)
- PPARG (peroxisome proliferator activated receptor gamma)
- PPP1CA (protein phosphatase 1 catalytic subunit alpha)
- SLC12A5 (solute carrier family 12 member 5)
- TDP1 (tyrosyl-DNA phosphodiesterase 1)
- THPO (thrombopoietin)
- TP53 (tumor protein p53)
- TSHR (thyroid stimulating hormone receptor)
